# 8305C

Organism: Homo sapiens
Source: Harmonizome dataset CCLE Cell Line Gene Mutation Profiles
Set type: cell line
Association: gene-cell line associations by mutation of gene in cell line
Measurement: gene mutation by hybrid capture sequencing

Human thyroid carcinoma cell line, established from the primary tumor of a 67-year-old woman with primary thyroid undifferentiated carcinoma. (BRENDA Tissue and Enzyme Source Ontology, BTO_0000919)

Genes (100):
PRKDC, CLTCL1, AURKC, NFATC1, FBN2, PDK4, DDR2, COQ8A, KAT6B, CYFIP1, PLCG1, LAMA1, RECQL4, NLRP10, NRBP2, MAP2K1, CTBP2, PAX3, CHD1, MMP20, PMS1, STRN4, CREB3L2, ALPK1, TP63,
TRIM33, ATM, LATS2, ADCK1, AAK1, DACH1, NPM1, FGFR3, PALB2, DGKB, TNKS2, VEGFC, FN1, MECOM, PCM1, CHRNA5, TERT, NUP98, ITPR2, TGS1, NPR1, MAP3K1, ABCC3, MUC1, TRPS1,
RGL2, GUCY2C, SORL1, GLI2, RASGRF1, STAT1, PRKCA, TEC, CACNA1F, NUP214, NFIA, KALRN, SSU72, TTN, PGR, MAML3, PIK3C2G, FLT4, ASTN1, PI4K2A, MLLT3, CDKN2A, NEK3, TTBK1, EHBP1,
ILK, PDE4DIP, EGF, BUB1, EPHA6, IL1R2, GRIA3, CEP43, OBSCN, NR1H2, BRAF, LMNA, TMEM123, ADAM28, MAP3K14, HSPB1, TP53, NCAM1, ZNF423, CAD, NPRL2, ADGRG4, RPS6KL1, HNF1A, HIF1A
